Relations of Homo sapiens RPS27A in curated interaction databases, through Pathway Commons (part 2 of 2)

RPS27A interacts with RAB2A (BioGRID) [PMID 26344197, 34079125]; RAB33B (DIP) [PMID 27049943]; RAB35 (BioGRID) [PMID 34079125]; RAB5C (BioGRID) [PMID 34079125]; RABGEF1 (IntAct/BioGRID/HPRD) [PMID 15143060, 16499958, 32296183]; RAC1 (IntAct/BioGRID) [PMID 31980649]; RACK1 (IntAct) [PMID 25901680, 29143818]; RAD21 (BioGRID) [PMID 22145905]; RAD23A (IntAct/DIP/BioGRID/HPRD) [PMID 16007098, 16712842, 23562397, 23823328, 32296183]; RAD23B (HPRD) [PMID 16712842]; RALY (IntAct) [PMID 24502978]; RALYL (IntAct) [PMID 24502978]; RARA (BioGRID) [PMID 30532072]; RASGRF2 (BioGRID) [PMID 32203420]; RBBP5 (IntAct) [PMID 31485071]; RBCK1 (DIP) [PMID 21455181, 22158122]; RBM39 (BioGRID) [PMID 28302793]; RBM45 (IntAct) [PMID 26979993]; RBM47 (BioGRID) [PMID 33961781]; RBPMS (BioGRID) [PMID 34133714]; RC3H1 (BioGRID) [PMID 30209976]; RC3H2 (BioGRID) [PMID 30209976]; RCHY1 (DIP) [PMID 19043414]; RECQL4 (BioGRID) [PMID 29229926]; RELA (IntAct) [PMID 19270718].
RPS27A interacts with REST (DIP) [PMID 18354483]; REXO1 (BioGRID) [PMID 30021884]; RFWD3 (DIP) [PMID 20173098]; RGS2 (DIP) [PMID 25766235]; RGS20 (BioGRID) [PMID 33961781]; RHOA (BioGRID) [PMID 22939629, 31871319]; RHOB (BioGRID) [PMID 34079125]; RHOT1 (DIP) [PMID 24896179]; RIC1 (IntAct) [PMID 24502978]; RIGI (DIP) [PMID 17460044, 24590070]; RIN3 (IntAct/BioGRID) [PMID 32552912]; RIOK1 (BioGRID) [PMID 21081503]; RIOK3 (BioGRID) [PMID 35271311]; RIPK1 (IntAct/DIP/BioGRID) [PMID 20577214, 31980649]; RNF11 (BIND/IntAct/BioGRID/HPRD) [PMID 14755250, 15231748, 31985874, 32814053]; RNF113A (BioGRID) [PMID 35819319]; RNF146 (IntAct) [PMID 21799911]; RNF168 (DIP) [PMID 22266820, 26503038]; RNF181 (BioGRID) [PMID 26398855]; RNF185 (BioGRID) [PMID 32614325]; RNF2 (DIP) [PMID 21179169]; RNF208 (BioGRID) [PMID 31862882]; RNF216P1 (BioGRID) [PMID 33961781]; RNF31 (IntAct/DIP) [PMID 21455181, 22158122, 24141947]; RNF5 (DIP) [PMID 17206147, 20152160].
RPS27A interacts with RNF8 (DIP) [PMID 22266820]; RNH1 (BioGRID) [PMID 33961781]; RPL10 (IntAct/BioGRID) [PMID 26496610, 33961781]; RPL10A (IntAct/BioGRID) [PMID 22939629, 25901680, 29143818]; RPL10L (IntAct/BioGRID) [PMID 22939629, 25901680, 29143818]; RPL11 (IntAct/BioGRID) [PMID 22939629, 25901680, 29143818, 35073964]; RPL13 (IntAct/BioGRID) [PMID 25901680, 26344197, 29143818]; RPL13A (IntAct/BioGRID) [PMID 25901680, 29143818, 33961781]; RPL14 (IntAct/BioGRID) [PMID 22939629, 25901680, 29143818]; RPL15 (IntAct/BioGRID) [PMID 22939629, 25901680, 29143818]; RPL17 (IntAct/BioGRID) [PMID 22939629, 25901680, 26344197, 29143818, 33961781]; RPL18 (IntAct/BioGRID) [PMID 22939629, 25901680, 29143818]; RPL18A (IntAct/BioGRID) [PMID 22939629, 25901680, 26344197, 29143818]; RPL19 (IntAct/BioGRID) [PMID 22939629, 25901680, 29143818, 33961781]; RPL21 (IntAct/BioGRID) [PMID 22939629, 25901680, 29143818]; RPL22 (IntAct/BioGRID) [PMID 22939629, 25901680, 29143818]; RPL23 (IntAct/DIP/BioGRID) [PMID 22939629, 25901680, 26455799, 29143818]; RPL23A (IntAct/BioGRID) [PMID 22939629, 25901680, 29143818]; RPL24 (IntAct/BioGRID) [PMID 22939629, 25901680, 26344197, 29143818]; RPL26 (IntAct/BioGRID) [PMID 25901680, 29143818, 33961781]; RPL27 (IntAct) [PMID 25901680, 29143818]; RPL27A (IntAct/BioGRID) [PMID 25901680, 26344197, 29143818]; RPL28 (IntAct) [PMID 25901680, 29143818]; RPL29 (IntAct) [PMID 25901680, 29143818]; RPL3 (IntAct) [PMID 25901680, 29143818].
RPS27A interacts with RPL30 (IntAct) [PMID 25901680, 29143818]; RPL31 (IntAct/BioGRID) [PMID 22939629, 25901680, 29143818]; RPL32 (IntAct/BioGRID) [PMID 25901680, 26344197, 29143818]; RPL34 (IntAct/BioGRID) [PMID 25901680, 26344197, 29143818]; RPL35 (IntAct/BioGRID) [PMID 25901680, 26344197, 29143818]; RPL35A (IntAct/BioGRID) [PMID 25901680, 26344197, 29143818]; RPL36 (IntAct/BioGRID) [PMID 25901680, 26344197, 29143818]; RPL36A (IntAct) [PMID 25901680, 29143818]; RPL36AL (BioGRID) [PMID 33961781]; RPL37 (IntAct/BioGRID) [PMID 25901680, 26344197, 29143818]; RPL37A (IntAct/BioGRID) [PMID 22939629, 25901680, 29143818]; RPL38 (IntAct) [PMID 25901680, 29143818]; RPL39 (IntAct) [PMID 25901680, 29143818]; RPL4 (IntAct/BioGRID) [PMID 22939629, 25901680, 26344197, 29143818, 33961781]; RPL41 (IntAct) [PMID 25901680, 29143818]; RPL5 (IntAct/BioGRID) [PMID 22939629, 25901680, 29143818]; RPL6 (IntAct/BioGRID) [PMID 22939629, 25901680, 29143818]; RPL7 (IntAct) [PMID 25901680, 29143818]; RPL7A (IntAct/BioGRID) [PMID 22939629, 25901680, 29143818]; RPL8 (IntAct) [PMID 25901680, 29143818]; RPL9 (IntAct/BioGRID) [PMID 22939629, 25901680, 29143818]; RPL9P7 (IntAct/BioGRID) [PMID 22939629, 25901680, 29143818]; RPL9P8 (IntAct/BioGRID) [PMID 22939629, 25901680, 29143818]; RPLP0 (BioGRID) [PMID 22939629]; RPLP0P6 (BioGRID) [PMID 22939629].
RPS27A interacts with RPLP1 (BioGRID) [PMID 22939629]; RPLP2 (BioGRID) [PMID 22939629, 26344197]; RPS10 (IntAct/BioGRID) [PMID 22939629, 25901680, 29143818]; RPS10P5 (BioGRID) [PMID 22939629]; RPS11 (IntAct/BioGRID) [PMID 22939629, 25901680, 29143818]; RPS12 (IntAct/BioGRID) [PMID 22939629, 29143818]; RPS13 (IntAct/BioGRID) [PMID 22939629, 25901680, 29143818]; RPS14 (IntAct/BioGRID) [PMID 25901680, 26344197, 29143818]; RPS15 (IntAct) [PMID 25901680, 29143818]; RPS15A (IntAct/BioGRID) [PMID 22939629, 25901680, 26344197, 29143818]; RPS16 (IntAct/BioGRID) [PMID 22939629, 25901680, 29143818]; RPS17 (IntAct) [PMID 25901680, 29143818]; RPS18 (IntAct) [PMID 25901680, 29143818]; RPS19 (IntAct/BioGRID) [PMID 22939629, 25901680, 26344197, 29143818, 33961781]; RPS2 (IntAct/BioGRID) [PMID 22939629, 25901680, 26186194, 26344197, 28514442, 29143818 and 1 more]; RPS20 (IntAct/BioGRID) [PMID 25901680, 26344197, 29143818]; RPS21 (IntAct/BioGRID) [PMID 22939629, 25901680, 29143818]; RPS23 (IntAct/BioGRID) [PMID 22939629, 25901680, 29143818]; RPS24 (IntAct/BioGRID) [PMID 22939629, 25901680, 29143818]; RPS25 (IntAct/BioGRID) [PMID 25901680, 26344197, 29143818]; RPS26 (IntAct/BioGRID) [PMID 22939629, 25901680, 29143818]; RPS27 (IntAct) [PMID 25901680, 29143818]; RPS28 (IntAct) [PMID 25901680, 29143818]; RPS29 (IntAct) [PMID 25901680, 29143818]; RPS3 (IntAct/BioGRID) [PMID 22939629, 25901680, 29143818, 33961781].
RPS27A interacts with RPS3A (IntAct/BioGRID) [PMID 22939629, 25901680, 29143818]; RPS4X (IntAct/BioGRID) [PMID 22939629, 25901680, 26344197, 29143818]; RPS5 (IntAct/BioGRID) [PMID 22939629, 25901680, 26344197, 29143818]; RPS6 (IntAct/BioGRID) [PMID 22939629, 25901680, 29143818]; RPS7 (IntAct/BioGRID) [PMID 25901680, 26344197, 29143818]; RPS8 (IntAct/BioGRID) [PMID 22939629, 25901680, 26344197, 29143818]; RPS9 (IntAct) [PMID 25901680, 29143818]; RPSA (IntAct/BioGRID) [PMID 22939629, 25901680, 26186194, 28514442, 29143818, 33961781]; RRM2B (DIP) [PMID 19015526]; RRP1B (IntAct) [PMID 20926688]; RSL1D1 (BioGRID) [PMID 33961781]; RSRC1 (BioGRID) [PMID 35271311]; RTN3 (HPRD) [PMID 12682062]; RTRAF (IntAct) [PMID 24608264]; RUFY1 (BioGRID) [PMID 36282215]; RUVBL2 (BioGRID) [PMID 35271311]; S100A16 (BioGRID) [PMID 22939629]; SEC23B (BioGRID) [PMID 33753724]; SEC61B (BioGRID) [PMID 34079125]; SEM1 (BioGRID) [PMID 35271311]; SENP2 (BioGRID) [PMID 29969578]; SERPINH1 (BioGRID) [PMID 35831314]; SFMBT1 (IntAct/BioGRID) [PMID 24981860]; SFPQ (HPRD) [PMID 16169070]; SH3BGRL (IntAct/BioGRID) [PMID 31980649].
RPS27A interacts with SH3KBP1 (HPRD) [PMID 12218189]; SHANK1 (BioGRID) [PMID 30021884]; SHARPIN (DIP) [PMID 21455181, 22158122]; SKI (DIP) [PMID 23610558]; SKP2 (HPRD) [PMID 15070733]; SLC11A2 (DIP) [PMID 19706893]; SLC13A2 (BioGRID) [PMID 28514442]; SLC25A5 (IntAct) [PMID 24502978]; SLC2A4 (HPRD) [PMID 16396496]; SLC40A1 (IntAct) [PMID 17541408]; SLC43A3 (BioGRID) [PMID 33961781]; SLFN11 (BioGRID) [PMID 33863777]; SLU7 (BioGRID) [PMID 30021884]; SLX4 (BioGRID) [PMID 37071664]; SMAD1 (BIND/HPRD) [PMID 15761153]; SMAD2 (BIND/BioGRID) [PMID 15231748, 15761153]; SMAD4 (BIND/BioGRID/HPRD) [PMID 15761153]; SMAD6 (DIP) [PMID 23610558]; SMAD7 (IntAct/DIP) [PMID 16601693, 23610558]; SMARCAL1 (BioGRID) [PMID 24981860]; SMKR1 (BioGRID) [PMID 30021884]; SMO (IntAct) [PMID 22253573]; SMURF1 (BIND/BioGRID/HPRD) [PMID 15761153]; SMURF2 (IntAct/DIP/BioGRID/HPRD) [PMID 14755250, 23973329, 25438670]; SMYD5 (BioGRID) [PMID 33961781].
RPS27A interacts with SNAI1 (DIP) [PMID 23644467]; SNCA (BioGRID/HPRD) [PMID 11603807, 36497031]; SNCAIP (HPRD) [PMID 15105460]; SOX2 (BioGRID) [PMID 34732716]; SP1 (DIP) [PMID 21555589]; SPDL1 (BioGRID) [PMID 30258100]; SPIN2A (BioGRID) [PMID 33961781]; SPOCK2 (BioGRID) [PMID 30021884]; SPOP (BioGRID) [PMID 32905556]; SPRTN (BioGRID) [PMID 33567341]; SQSTM1 (DIP/BioGRID/HPRD) [PMID 8702753, 12857745, 16007098, 17389358, 24642144, 25686248 and 3 more]; SREBF1 (DIP) [PMID 24139988]; SRGAP2 (BioGRID) [PMID 30021884]; SRSF1 (BioGRID) [PMID 33961781]; SRSF6 (BioGRID) [PMID 33961781]; SSB (BioGRID) [PMID 35271311]; ST8SIA3 (BioGRID) [PMID 28514442, 33961781]; STAM (IntAct/BioGRID) [PMID 19278655, 20150893, 35271311]; STAMBP (DIP) [PMID 23201676]; STAU1 (BioGRID) [PMID 36232890]; STING1 (DIP) [PMID 19433799]; STIP1 (DIP) [PMID 20534503]; STK17B (BioGRID) [PMID 33961781]; STRAP (BioGRID) [PMID 22939629]; STUB1 (DIP/BioGRID/HPRD) [PMID 11146632, 14612456, 18292230, 36497031].
RPS27A interacts with STX4 (BioGRID) [PMID 34079125]; STX7 (BioGRID) [PMID 34079125]; SUB1 (BioGRID) [PMID 35271311]; SUMO2 (DIP) [PMID 26950370]; SUMO3 (IntAct/DIP) [PMID 21857666]; SYK (HPRD) [PMID 11046148]; SYNCRIP (IntAct/BioGRID) [PMID 28514442, 33961781]; SYVN1 (DIP) [PMID 26551274]; TAB2 (DIP) [PMID 22158122]; TAB3 (DIP) [PMID 22158122]; TAF1 (BIND) [PMID 12808131]; TAF10 (BioGRID) [PMID 22939629]; TARDBP (DIP) [PMID 21666678]; TARS1 (BioGRID) [PMID 22939629]; TAX1BP1 (BioGRID) [PMID 32296183, 33545068]; TBC1D4 (BioGRID) [PMID 30021884]; TBX3 (BioGRID) [PMID 27684187]; TCAF1 (BioGRID) [PMID 35271311]; TELO2 (DIP) [PMID 23263282]; TGFBR1 (BIND/BioGRID/HPRD) [PMID 15761153]; THAP3 (BioGRID) [PMID 33961781]; THAP7 (IntAct/BioGRID) [PMID 26186194, 28514442, 33961781]; TIFA (DIP) [PMID 26068852]; TLK2 (IntAct/BioGRID) [PMID 28514442, 33961781]; TMEM141 (BioGRID) [PMID 33961781].
RPS27A interacts with TMEM41B (BioGRID) [PMID 30352685]; TMT1A (BioGRID) [PMID 34079125]; TNF (DIP) [PMID 26649818]; TNFAIP3 (DIP/BioGRID) [PMID 26649818, 34839354]; TNFRSF1A (IntAct) [PMID 14743216]; TOM1 (BIND/IntAct/DIP/BioGRID) [PMID 16199040, 20150893, 26320582]; TOM1L1 (IntAct/BioGRID) [PMID 20150893]; TOMM20 (DIP) [PMID 24896179]; TOP2A (DIP/BioGRID) [PMID 15965487, 35271311]; TP53 (IntAct/DIP/BioGRID/HPRD) [PMID 12421820, 12640129, 17470788, 17592138, 17936560, 18172499 and 15 more]; TP63 (DIP) [PMID 16908849, 17592138]; TP73 (DIP) [PMID 17592138, 20615966, 25774835]; TPI1 (BioGRID) [PMID 22939629]; TRAF2 (DIP) [PMID 20577214]; TRAF3 (DIP) [PMID 23334419]; TRAF6 (IntAct/DIP/BioGRID/HPRD) [PMID 14743216, 15125833, 19091944, 19465916, 19675569, 26068852 and 1 more]; TRIM23 (BioGRID) [PMID 35844135]; TRIM24 (BioGRID) [PMID 35803934]; TRIM25 (BioGRID) [PMID 24399297, 29117863]; TRIM28 (BioGRID) [PMID 29955894, 32068487]; TRIM31 (BioGRID) [PMID 34650049]; TRIM37 (BioGRID/HPRD) [PMID 15885686, 33194618]; TRIM67 (BioGRID) [PMID 36215168]; TRMT10B (BioGRID) [PMID 33961781]; TSG101 (HPRD) [PMID 11916981].
RPS27A interacts with TTI1 (DIP) [PMID 23263282]; TUBA1B (BioGRID) [PMID 35831314]; TUBA4A (BioGRID) [PMID 22863883]; TXNIP (BioGRID) [PMID 31669268]; UBA1 (IntAct/DIP/BioGRID) [PMID 17597759, 20705607, 21209336, 35271311]; UBA52 (IntAct/BioGRID) [PMID 25901680, 26344197, 28292943, 29143818, 35271311]; UBA6 (DIP) [PMID 17597759]; UBAC1 (IntAct/BioGRID) [PMID 28514442, 33961781]; UBASH3A (HPRD) [PMID 16429130]; UBASH3B (IntAct/BioGRID/HPRD) [PMID 16429130, 24189400]; UBB (IntAct/BioGRID) [PMID 20150893, 26344197, 28292943, 33961781, 35271311]; UBC (BioGRID) [PMID 26344197, 28292943, 35271311]; UBE2A (DIP/BioGRID) [PMID 12640129, 22939629]; UBE2B (DIP/BioGRID) [PMID 21422291, 22939629]; UBE2C (DIP) [PMID 18264111]; UBE2D1 (IntAct/DIP) [PMID 21857666, 22842904]; UBE2D2 (IntAct/DIP/HPRD) [PMID 14612456, 18264111, 20152160, 20705607, 22902369]; UBE2D3 (DIP) [PMID 20133640]; UBE2E3 (IntAct) [PMID 19549727]; UBE2G1 (BioGRID) [PMID 35271311]; UBE2I (BioGRID) [PMID 34133714]; UBE2K (DIP/BioGRID) [PMID 16007098, 18264111, 35271311]; UBE2L3 (IntAct/DIP) [PMID 12612082, 18264111, 21532592, 24856362]; UBE2L6 (DIP) [PMID 18264111]; UBE2M (BioGRID) [PMID 28581483].
RPS27A interacts with UBE2N (DIP/HPRD) [PMID 16129784, 22367539]; UBE2O (BioGRID) [PMID 33961781, 35271311, 36273042]; UBE2V1 (DIP) [PMID 22367539]; UBE3A (DIP) [PMID 21532592]; UBL4A (BioGRID) [PMID 23246001]; UBQLN1 (IntAct/DIP/BioGRID) [PMID 16007098, 23823328, 32296183]; UBQLN2 (IntAct/DIP/BioGRID) [PMID 17687326, 32296183, 33277362]; UBR5 (BioGRID) [PMID 31365120]; UBXN7 (DIP) [PMID 22466964]; UCHL1 (IntAct/DIP/BioGRID/HPRD) [PMID 16169070, 20439756, 32120844]; UCHL3 (BIND) [PMID 10406793]; UFC1 (BioGRID) [PMID 22939629]; UFL1 (BioGRID) [PMID 32807901]; UFM1 (BioGRID) [PMID 22939629]; UIMC1 (DIP) [PMID 23562397, 23823328]; ULK1 (DIP) [PMID 17389358, 23524951]; UNC119 (DIP) [PMID 26455799]; UNC119B (DIP) [PMID 26455799]; UNK (BioGRID) [PMID 22939629]; USP1 (HPRD) [PMID 15694335]; USP11 (BioGRID) [PMID 33567341]; USP14 (BIND/BioGRID) [PMID 31901637]; USP15 (DIP) [PMID 21209336]; USP18 (DIP/BioGRID) [PMID 25307056, 29285303]; USP2 (IntAct) [PMID 16905103].
RPS27A interacts with USP21 (DIP) [PMID 23201676]; USP30 (DIP) [PMID 24896179, 25621951]; USP38 (BioGRID) [PMID 31874856]; USP46 (BioGRID) [PMID 22043315]; USP5 (DIP) [PMID 16007098]; USP7 (DIP/BioGRID) [PMID 14506283, 22056774, 25621951, 26950370]; USP8 (DIP) [PMID 21209336, 22056774]; USP9X (DIP/BioGRID) [PMID 20023629, 22939629, 36484700]; VAMP2 (BioGRID) [PMID 22939629]; VAV3 (BioGRID) [PMID 32203420]; VCAM1 (BioGRID) [PMID 19738201]; VCL (IntAct/BioGRID) [PMID 26496610]; VCP (DIP/BioGRID) [PMID 22466964, 29540532, 35271311, 35562734, 36300783]; VDAC1 (BioGRID) [PMID 22939629]; VDAC2 (BioGRID) [PMID 22939629]; VDAC3 (BioGRID) [PMID 22939629]; VIRMA (BioGRID) [PMID 29507755]; VPS28 (HPRD) [PMID 11916981]; VPS36 (DIP) [PMID 17057716]; VRK1 (BioGRID) [PMID 28927264]; WBP2 (BioGRID) [PMID 27578003]; WDR5 (IntAct/BioGRID) [PMID 31485071, 33022573]; WDR77 (BioGRID) [PMID 28977470]; WFS1 (IntAct) [PMID 32814053]; WRNIP1 (BioGRID) [PMID 27062441].
RPS27A interacts with WWOX (HPRD) [PMID 16288044]; WWP1 (BioGRID) [PMID 29635000]; WWP2 (BioGRID) [PMID 31048545]; XIAP (DIP/HPRD) [PMID 15218035, 19273858]; XPA (DIP) [PMID 20304803]; XRCC5 (DIP) [PMID 22266820]; YWHAB (DIP/HPRD) [PMID 15324660, 26455799]; YWHAG (DIP/HPRD) [PMID 15324660, 26455799]; YWHAH (DIP) [PMID 26455799]; YWHAQ (DIP) [PMID 26455799]; YWHAZ (DIP/BioGRID/HPRD) [PMID 15324660, 26455799, 29530978]; ZC3H18 (IntAct/BioGRID) [PMID 29298432]; ZC3H3 (BioGRID) [PMID 33961781]; ZC3H7A (BioGRID) [PMID 30995489]; ZCRB1 (IntAct/BioGRID) [PMID 28514442, 33961781]; ZFPL1 (BioGRID) [PMID 34079125]; ZFYVE1 (BioGRID) [PMID 33499712]; ZFYVE16 (BioGRID) [PMID 34761192]; ZFYVE19 (BioGRID) [PMID 22939629]; ZKSCAN8 (BioGRID) [PMID 33961781]; ZNF133 (IntAct/BioGRID) [PMID 28514442, 33961781]; ZNF263 (IntAct/BioGRID) [PMID 28514442, 33961781]; ZNF274 (IntAct/BioGRID) [PMID 28514442, 33961781]; ZNF324B (IntAct/BioGRID) [PMID 28514442, 33961781]; ZNF346 (BioGRID) [PMID 33961781].
RPS27A interacts with ZNF408 (IntAct/BioGRID) [PMID 28514442, 33961781]; ZNF485 (BioGRID) [PMID 33961781]; ZNF512B (BIND/BioGRID) [PMID 15231748]; ZNF71 (IntAct/BioGRID) [PMID 28514442, 33961781]; ZNF764 (IntAct/BioGRID) [PMID 28514442, 33961781]; ZNF780A (BioGRID) [PMID 33961781]; ZNRD2 (BioGRID) [PMID 22939629]; ZNRF4 (BioGRID) [PMID 28514442, 33961781]; ZRANB1 (BioGRID) [PMID 35944360]; ZRANB2 (BioGRID) [PMID 22939629]; ZSCAN18 (BioGRID) [PMID 22939629]; ZUP1 (BioGRID) [PMID 29563501].
RPS27A is in a complex with FAU (IntAct/CORUM) [PMID 14681386, 14681455, 15883184, 25901680, 30075139]; RACK1 (IntAct) [PMID 14681455, 25901680, 30075139]; RNA18S5 (IntAct) [PMID 14681455, 25901680, 30075139]; RPL10 (CORUM) [PMID 14681386]; RPL10A (CORUM) [PMID 14681386]; RPL11 (CORUM) [PMID 14681386]; RPL12 (CORUM) [PMID 14681386]; RPL13 (CORUM) [PMID 14681386]; RPL13A (CORUM) [PMID 14681386]; RPL14 (CORUM) [PMID 14681386]; RPL15 (CORUM) [PMID 14681386]; RPL17 (CORUM) [PMID 14681386]; RPL18 (CORUM) [PMID 14681386]; RPL18A (CORUM) [PMID 14681386]; RPL19 (CORUM) [PMID 14681386]; RPL21 (CORUM) [PMID 14681386]; RPL22 (CORUM) [PMID 14681386]; RPL23 (CORUM) [PMID 14681386]; RPL23A (CORUM) [PMID 14681386]; RPL24 (CORUM) [PMID 14681386]; RPL26 (CORUM) [PMID 14681386]; RPL27 (CORUM) [PMID 14681386]; RPL27A (CORUM) [PMID 14681386]; RPL28 (CORUM) [PMID 14681386]; RPL29 (CORUM) [PMID 14681386].
RPS27A is in a complex with RPL3 (CORUM) [PMID 14681386]; RPL30 (CORUM) [PMID 14681386]; RPL31 (CORUM) [PMID 14681386]; RPL32 (CORUM) [PMID 14681386]; RPL34 (CORUM) [PMID 14681386]; RPL35 (CORUM) [PMID 14681386]; RPL35A (CORUM) [PMID 14681386]; RPL36 (CORUM) [PMID 14681386]; RPL36A (CORUM) [PMID 14681386]; RPL37 (CORUM) [PMID 14681386]; RPL37A (CORUM) [PMID 14681386]; RPL38 (CORUM) [PMID 14681386]; RPL39 (CORUM) [PMID 14681386]; RPL4 (CORUM) [PMID 14681386]; RPL41 (CORUM) [PMID 14681386]; RPL5 (CORUM) [PMID 14681386]; RPL6 (CORUM) [PMID 14681386]; RPL7 (CORUM) [PMID 14681386]; RPL7A (CORUM) [PMID 14681386]; RPL8 (CORUM) [PMID 14681386]; RPL9 (CORUM) [PMID 14681386]; RPL9P7 (CORUM) [PMID 14681386]; RPL9P8 (CORUM) [PMID 14681386]; RPLP0 (CORUM) [PMID 14681386]; RPLP1 (CORUM) [PMID 14681386].
RPS27A is in a complex with RPLP2 (CORUM) [PMID 14681386]; RPS10 (IntAct/CORUM) [PMID 14681386, 14681455, 15883184, 25901680, 30075139]; RPS11 (IntAct/CORUM) [PMID 14681386, 14681455, 15883184, 25901680, 30075139]; RPS12 (IntAct/CORUM) [PMID 14681386, 14681455, 15883184, 25901680, 30075139]; RPS13 (IntAct/CORUM) [PMID 14681386, 14681455, 15883184, 25901680, 30075139]; RPS14 (IntAct/CORUM) [PMID 14681386, 14681455, 15883184, 25901680, 30075139]; RPS15 (IntAct/CORUM) [PMID 14681386, 14681455, 15883184, 25901680, 30075139]; RPS15A (IntAct/CORUM) [PMID 14681386, 14681455, 15883184, 25901680, 30075139]; RPS16 (IntAct/CORUM) [PMID 14681386, 14681455, 15883184, 25901680, 30075139]; RPS17 (IntAct/CORUM) [PMID 14681386, 14681455, 15883184, 25901680, 30075139]; RPS18 (IntAct/CORUM) [PMID 14681386, 14681455, 15883184, 25901680, 30075139]; RPS19 (IntAct/CORUM) [PMID 14681386, 14681455, 15883184, 25901680, 30075139]; RPS2 (IntAct/CORUM) [PMID 14681386, 14681455, 15883184, 25901680, 30075139]; RPS20 (IntAct/CORUM) [PMID 14681386, 14681455, 15883184, 25901680, 30075139]; RPS21 (IntAct/CORUM) [PMID 14681386, 14681455, 15883184, 25901680, 30075139]; RPS23 (IntAct/CORUM) [PMID 14681386, 14681455, 15883184, 25901680, 30075139]; RPS24 (IntAct/CORUM) [PMID 14681386, 14681455, 15883184, 25901680, 30075139]; RPS25 (IntAct/CORUM) [PMID 14681386, 14681455, 15883184, 25901680, 30075139]; RPS26 (IntAct/CORUM) [PMID 14681386, 14681455, 15883184, 25901680, 30075139]; RPS27 (CORUM) [PMID 14681386]; RPS28 (IntAct/CORUM) [PMID 14681386, 14681455, 15883184, 25901680, 30075139]; RPS29 (IntAct/CORUM) [PMID 14681386, 14681455, 15883184, 25901680, 30075139]; RPS3 (IntAct/CORUM) [PMID 14681386, 14681455, 15883184, 25901680, 30075139]; RPS3A (IntAct/CORUM) [PMID 14681386, 14681455, 15883184, 25901680, 30075139]; RPS4X (CORUM) [PMID 14681386, 15883184].
RPS27A is in a complex with RPS4Y1 (CORUM) [PMID 14681386]; RPS5 (IntAct/CORUM) [PMID 14681386, 14681455, 15883184, 25901680, 30075139]; RPS6 (IntAct/CORUM) [PMID 14681386, 14681455, 15883184, 25901680, 30075139]; RPS7 (IntAct/CORUM) [PMID 14681386, 14681455, 15883184, 25901680, 30075139]; RPS8 (IntAct/CORUM) [PMID 14681386, 14681455, 15883184, 25901680, 30075139]; RPS9 (IntAct/CORUM) [PMID 14681386, 14681455, 15883184, 25901680, 30075139]; RPSA (IntAct/CORUM) [PMID 14681386, 14681455, 15883184, 25901680, 30075139]; UBA52 (CORUM) [PMID 14681386].